# Human enterovirus 94 VP1

Organism: Homo sapiens
Source: Enrichr library Virus-Host PPI P-HIPSTer 2020
Set type: human proteins that interact, or are predicted to interact, with a virus or viral protein
Resource: http://phipster.org/

Genes (26):
- YWHAE (tyrosine 3-monooxygenase/tryptophan 5-monooxygenase activation protein epsilon)
- STAT3 (signal transducer and activator of transcription 3)
- NPM1 (nucleophosmin 1)
- BAG3 (BAG cochaperone 3)
- YWHAQ (tyrosine 3-monooxygenase/tryptophan 5-monooxygenase activation protein theta)
- UBC (ubiquitin C)
- SRC (SRC proto-oncogene, non-receptor tyrosine kinase)
- GRB2 (growth factor receptor bound protein 2)
- CSNK2A1 (casein kinase 2 alpha 1)
- YWHAH (tyrosine 3-monooxygenase/tryptophan 5-monooxygenase activation protein eta)
- LILRB2 (leukocyte immunoglobulin like receptor B2)
- ARHGEF4 (Rho guanine nucleotide exchange factor 4)
- ATM (ATM serine/threonine kinase)
- VCAM1 (vascular cell adhesion molecule 1)
- SFN (stratifin)
- LILRB1 (leukocyte immunoglobulin like receptor B1)
- CD8A (CD8 subunit alpha)
- YWHAG (tyrosine 3-monooxygenase/tryptophan 5-monooxygenase activation protein gamma)
- YWHAB (tyrosine 3-monooxygenase/tryptophan 5-monooxygenase activation protein beta)
- STAT1 (signal transducer and activator of transcription 1)
- TRIB3 (tribbles pseudokinase 3)
- YWHAZ (tyrosine 3-monooxygenase/tryptophan 5-monooxygenase activation protein zeta)
- FN1 (fibronectin 1)
- ICAM1 (intercellular adhesion molecule 1)
- CDK2 (cyclin dependent kinase 2)
- BRCA1 (BRCA1 DNA repair associated)
